Organism: Gallus gallus
Source: miEAA, miRBase Cluster precursor

microRNAs (2):
gga-mir-1800 gga-mir-6552

microRNA set: chr5 45227071 45270746
